Compound: gambogic acid
Species: Homo sapiens
Database: DSigDB
Evidence: ChEMBL activity

Targets (7):
- MDM2 (MDM2 proto-oncogene)
- MAPK1 (mitogen-activated protein kinase 1)
- TXN2 (thioredoxin 2)
- MAPK3 (mitogen-activated protein kinase 3)
- NTRK1 (neurotrophic receptor tyrosine kinase 1)
- TXN (thioredoxin)
- NFKBIA (NFKB inhibitor alpha)
